Organism: Schizosaccharomyces pombe
Source: PomBase single-locus phenotype annotations

Genes whose perturbation gives this phenotype (1):
- fft3 (protein Fft3): fft3delta (deletion, Chromatin immunoprecipitation experiment) PMID:21437270

Phenotype: increased histone H4-K12 acetylation at centromere inner repeat during vegetative growth
A cellular process phenotype observed in the vegetative growth phase of the life cycle in which acetylation of lysine at position 12 of histone H4 in centromere inner repeat regions occurs to a greater extent than normal.
Identifier: FYPO:0005921
Synonyms: increased histone H4-K12 acetylation at centromere imr during vegetative growth; increased histone H4-K12 acetylation at centromere inner repeat region during vegetative growth; increased histone H4-K12 acetylation at centromere inner repeat region during vegetative growth; increased histone H4K12 acetylation at centromere inner repeat during vegetative growth
Parent terms: is a increased histone H4 acetylation during vegetative growth; is a increased histone H4-K12 acetylation during vegetative growth
